Organism: Homo sapiens
Source: TFLink, small- and large-scale evidence (part 2 of 3)

Targets, continued:
GPRC5B, GPRC5C, GPRIN1, GPRIN2, GPS2, GPSM1, GPSM3, GPT2, GPX1, GPX4, GPX5, GRAMD2B, GRAMD4, GRB10, GRB2, GRHL1, GRHL2, GRIFIN, GRIK1, GRK2, GRK4, GRK5, GRK6, GRN, GRPEL1,
GRPEL2, GRSF1, GRWD1, GSC2, GSDMA, GSE1, GSK3A, GSK3B, GSPT1, GSR, GSS, GSTA4, GSTCD, GSTK1, GSTO1, GSTO2, GSTP1, GSTZ1, GTF2A1, GTF2A2, GTF2B, GTF2E1, GTF2E2, GTF2F2, GTF2H1,
GTF2H3, GTF2H4, GTF2I, GTF2IRD1, GTF3A, GTF3C1, GTF3C2, GTF3C3, GTF3C4, GTF3C5, GTF3C6, GTPBP1, GTPBP10, GTPBP2, GTPBP3, GTPBP4, GTPBP6, GTPBP8, GTSE1, GTSF1, GUCA1A, GUCD1, GUF1, GUK1, GULP1,
GUSB, GVQW3, GXYLT1, GXYLT2, GYG1, GYPC, GYS1, GZF1, H1-0, H1-10, H1-3, H1-4, H1-5, H2AC1, H2AC11, H2AC12, H2AC20, H2AC21, H2AC25, H2AC4, H2AC6, H2AJ, H2AX, H2AZ2, H2BC1,
H2BC11, H2BC12, H2BC13, H2BC15, H2BC17, H2BC21, H2BC26, H2BC4, H2BC5, H2BC9, H3-3A, H3C1, H4C1, H6PD, HACD2, HACD3, HACE1, HACL1, HACL2, HADH, HADHA, HADHB, HAGH, HAGHL, HAPLN3,
HAPSTR1, HARBI1, HARS1, HARS2, HASPIN, HAUS2, HAUS3, HAUS4, HAUS5, HAUS8, HAX1, HBD, HBE1, HBG2, HBP1, HBQ1, HBS1L, HCCS, HCFC1, HCFC1R1, HCFC2, HCN2, HCN3, HDAC1, HDAC2,
HDAC3, HDAC4, HDAC5, HDAC6, HDAC7, HDAC8, HDDC2, HDDC3, HDGF, HDHD2, HDIP1, HDLBP, HEATR1, HEATR5A, HEATR5B, HEBP2, HECA, HECTD1, HECTD3, HECTD4, HELB, HELLS, HELQ, HELZ, HEMGN,
HEMK1, HEMK2, HEPH, HERC1, HERC3, HERC4, HERPUD1, HES1, HES2, HES4, HES7, HESX1, HEXA, HEXD, HEXIM1, HEXIM2, HEYL, HFM1, HGH1, HGSNAT, HHEX, HIBADH, HIBCH, HID1, HIF1AN,
HIGD1A, HIGD2A, HIGD2B, HIKESHI, HILPDA, HINT1, HINT2, HINT3, HIP1, HIP1R, HIPK1, HIPK2, HIRA, HIRIP3, HJURP, HJV, HK1, HK2, HK3, HLA-DMA, HLCS, HLTF, HM13, HMBOX1, HMBS,
HMCN1, HMCN2, HMG20A, HMG20B, HMGA1, HMGB1, HMGB2, HMGCR, HMGCS1, HMGCS2, HMGN1, HMGN2, HMGN4, HMGXB3, HMGXB4, HMMR, HMX3, HNF4A, HNRNPA0, HNRNPA1, HNRNPA3, HNRNPAB, HNRNPC, HNRNPD, HNRNPDL,
HNRNPF, HNRNPH1, HNRNPH2, HNRNPH3, HNRNPK, HNRNPL, HNRNPLL, HNRNPR, HNRNPU, HNRNPUL1, HNRNPUL2, HNRNPUL2-BSCL2, HOMER1, HOMER2, HOMER3, HOMEZ, HOOK2, HOXA1, HOXB2, HOXB3, HOXB4, HOXB6, HOXB7, HOXB9, HOXC9,
HOXD3, HP1BP3, HPCAL1, HPCAL4, HPDL, HPN, HPS1, HPS3, HPS4, HPS5, HPS6, HPSE, HR, HRAS, HRC, HS1BP3, HS2ST1, HS3ST1, HSCB, HSD11B1L, HSD11B2, HSD17B10, HSD17B11, HSD17B12, HSD17B4,
HSD17B6, HSD3B7, HSDL1, HSDL2, HSF2BP, HSF4, HSP90AA1, HSP90AB1, HSP90B1, HSPA13, HSPA1A, HSPA1B, HSPA1L, HSPA4, HSPA5, HSPA8, HSPA9, HSPB1, HSPB2, HSPB2-C11orf52, HSPB6, HSPB7, HSPB9, HSPBAP1, HSPBP1,
HSPE1, HSPE1-MOB4, HSPG2, HSPH1, HTATIP2, HTD2, HTR5A, HTR6, HTRA2, HTT, HUS1, HYAL2, HYAL3, HYCC2, HYKK, HYOU1, IARS1, IBA57, IBTK, ICAM1, ICAM3, ICAM4, ICAM5, ICE2, ID1,
ID2, IDE, IDH1, IDH2, IDH3A, IDH3B, IDH3G, IDI1, IER2, IER5, IFFO2, IFI27L1, IFI6, IFIT3, IFITM1, IFITM10, IFITM3, IFITM5, IFNAR1, IFNGR1, IFNGR2, IFRD2, IFT122, IFT172, IFT20,
IFT38, IFT46, IFT56, IFT57, IFT70A, IFT70B, IFT80, IFT81, IFTAP, IGBP1, IGDCC4, IGF1R, IGF2BP1, IGF2BP3, IGF2R, IGFBP5, IGHMBP2, IGLC7, IGLJ1, IGLJ4, IGLJ6, IGLJ7, IGLV1-40, IGLV11-55, IGLV2-33,
IGLV3-10, IGLV3-12, IGLV3-19, IGLV3-21, IGLV3-22, IGLV3-9, IGLV6-57, IGLV9-49, IGSF3, IGSF8, IGSF9, IK, IKBIP, IKBKB, IKBKE, IKBKG, IKZF5, IL10, IL10RA, IL10RB, IL12B, IL13RA1, IL15, IL17B, IL17RA,
IL17RC, IL17RE, IL18R1, IL19, IL1R1, IL22RA2, IL23A, IL25, IL27RA, IL31, IL32, IL4, IL40, IL4I1, IL4R, IL5, IL5RA, IL6, IL9R, ILDR2, ILF2, ILF3, ILK, ILKAP, ILRUN,
IMMP1L, IMMP2L, IMMT, IMP3, IMP4, IMPA2, IMPACT, IMPDH1, IMPDH2, INAFM1, INAVA, INF2, ING2, ING4, ING5, INIP, INKA1, INKA2, INO80, INO80B, INO80B-WBP1, INO80C, INO80E, INPP5A, INPP5B,
INPP5F, INPP5K, INSIG1, INSM2, INSR, INSRR, INTS1, INTS11, INTS13, INTS14, INTS15, INTS3, INTS4, INTS5, INTS6, INTS6L, INTS7, INTS9, INVS, IP6K1, IP6K2, IPCEF1, IPMK, IPO11, IPO13,
IPO4, IPO7, IPO8, IPO9, IPPK, IQANK1, IQCB1, IQCK, IQCN, IQGAP1, IQGAP2, IRAK1, IREB2, IRF1, IRF2, IRF2BP1, IRF2BP2, IRF2BPL, IRF3, IRF6, IRF7, IRF9, IRGQ, IRX5, ISCA1,
ISCU, ISG15, ISG20L2, ISL2, ISOC1, ISOC2, IST1, ISY1, ISYNA1, ITFG1, ITFG2, ITGA2B, ITGA5, ITGA6, ITGA7, ITGAV, ITGB1, ITGB1BP1, ITGB3, ITGB3BP, ITGB4, ITGB8, ITM2B, ITM2C, ITPA,
ITPK1, ITPKA, ITPKC, ITPR1, ITPR2, ITPR3, ITPRIP, ITPRIPL2, ITSN1, ITSN2, IVD, IVNS1ABP, IWS1, IZUMO1, IZUMO4, JADE1, JADE2, JADE3, JAG2, JAGN1, JARID2, JKAMP, JMJD1C, JMJD4, JMJD6,
JMJD7, JMJD8, JMY, JOSD1, JOSD2, JPT2, JRKL, JSRP1, JTB, JUN, JUNB, JUND, JUP, KANK2, KANSL1, KANSL2, KANSL3, KANTR, KARS1, KASH5, KAT14, KAT2A, KAT2B, KAT5, KAT6A,
KAT7, KATNA1, KATNAL1, KATNB1, KATNBL1, KAZALD1, KBTBD2, KBTBD4, KBTBD6, KBTBD7, KBTBD8, KCNAB2, KCNC3, KCNC4, KCND1, KCNG3, KCNH1, KCNH2, KCNH4, KCNIP2, KCNJ2, KCNJ6, KCNK1, KCNK12, KCNK15,
KCNK5, KCNMB3, KCNMB4, KCNN4, KCNQ4, KCNQ5, KCNRG, KCNS2, KCNT1, KCTD10, KCTD11, KCTD14, KCTD16, KCTD19, KCTD20, KCTD21, KCTD3, KCTD5, KCTD6, KCTD7, KCTD9, KDELR1, KDELR2, KDELR3, KDF1,
KDM1A, KDM2B, KDM3A, KDM3B, KDM4A, KDM4C, KDM4D, KDM5A, KDM5B, KDM5C, KDM6A, KDM6B, KDM7A, KDM8, KDSR, KEAP1, KHDC1, KHDC4, KHDRBS3, KHK, KHSRP, KIAA0040, KIAA0232, KIAA0319, KIAA0319L,
KIAA0513, KIAA0586, KIAA0753, KIAA0825, KIAA1143, KIAA1328, KIAA1549, KIAA1586, KIAA1755, KIAA1958, KIAA2013, KICS2, KIDINS220, KIF11, KIF13A, KIF14, KIF15, KIF16B, KIF18B, KIF1B, KIF1C, KIF20A, KIF22, KIF23, KIF26B,
KIF2A, KIF2C, KIF3B, KIF4A, KIF5B, KIF9, KIFBP, KIFC1, KIFC2, KIFC3, KIN, KIRREL1, KIRREL2, KIZ, KLC2, KLF1, KLF10, KLF13, KLF16, KLF3, KLF4, KLF6, KLF7, KLHDC1, KLHDC10,
KLHDC3, KLHDC8B, KLHDC9, KLHL11, KLHL18, KLHL20, KLHL22, KLHL23, KLHL24, KLHL27, KLHL32, KLHL36, KLHL42, KLHL6, KLHL7, KLHL8, KLK1, KLK10, KLK2, KLK8, KLRG1, KLRG2, KMT2A, KMT2B, KMT2C,
KMT2D, KMT2E, KMT5B, KMT5C, KNL1, KNOP1, KNSTRN, KNTC1, KPNA3, KPNA4, KPNA5, KPNA6, KPNB1, KPTN, KRABD1, KRABD2, KRABD5, KRAS, KRCC1, KREMEN2, KRI1, KRIT1, KRR1, KRT15, KRT19,
KRT7, KRT77, KRT79, KRT8, KRTAP10-12, KRTAP10-5, KRTAP10-6, KRTAP5-10, KRTAP5-5, KRTCAP2, KRTCAP3, KTI12, KXD1, KYAT1, L1CAM, L3HYPDH, L3MBTL2, L3MBTL4, LAD1, LAG3, LAGE3, LAMA3, LAMB2, LAMC1, LAMP1,
LAMTOR1, LAMTOR2, LAMTOR4, LAMTOR5, LANCL2, LANCL3, LAPTM4A, LAPTM5, LARP1, LARP4, LARP7, LARS1, LARS2, LAS1L, LASP1, LATS1, LAX1, LBH, LBHD1, LBP, LBR, LBX2, LCA5, LCA5L, LCLAT1,
LCMT1, LCMT2, LCN2, LCN8, LCNL1, LCOR, LCORL, LCP1, LCP2, LCTL, LDAH, LDHA, LDHD, LDLRAP1, LEAP2, LEKR1, LEMD1, LEMD2, LEMD3, LENEP, LENG1, LENG8, LEO1, LEPR, LEPROT,
LEPROTL1, LETM1, LETM2, LETMD1, LFNG, LGALS1, LGALS12, LGALS3BP, LGALS4, LGI4, LGMN, LGR4, LHPP, LHX3, LIAS, LIAT1, LIFR, LIG1, LIG3, LIMA1, LIMD1, LIMS1, LIN28A, LIN37, LIN52,
LIN54, LIN7B, LIN7C, LIN9, LINC02898, LINC02961, LINC03040, LINGO1, LIPC, LIPT1, LITAFD, LLGL1, LLGL2, LMAN2, LMBR1, LMBRD1, LMBRD2, LMF1, LMNA, LMNB1, LMNTD2, LMO2, LMO4, LMO7, LMTK2,
LMTK3, LNP1, LNPEP, LNPK, LNX2, LOC101059915, LOC112694756, LOC114841037, LOC402624, LOC441493, LONP1, LONP2, LONRF3, LPAR5, LPCAT1, LPCAT3, LPCAT4, LPIN2, LPIN3, LPXN, LRATD2, LRBA, LRCH1, LRCH3, LRCH4,
LRFN4, LRG1, LRGUK, LRIG2, LRIG3, LRMDA, LRP1, LRP10, LRP11, LRP2, LRP2BP, LRP3, LRP6, LRPPRC, LRR1, LRRC10B, LRRC14B, LRRC23, LRRC24, LRRC25, LRRC28, LRRC36, LRRC40, LRRC41, LRRC42,
LRRC45, LRRC46, LRRC47, LRRC49, LRRC4B, LRRC56, LRRC57, LRRC58, LRRC59, LRRC61, LRRC71, LRRC73, LRRC75A, LRRC8A, LRRC8B, LRRC8C, LRRC8D, LRRCC1, LRRIQ3, LRRK1, LRRN4, LRSAM1, LRTOMT, LRWD1, LSG1,
LSM10, LSM11, LSM12, LSM14A, LSM14B, LSM2, LSM3, LSM4, LSM5, LSM7, LSM8, LSR, LSS, LST1, LTA4H, LTAP1, LTBP1, LTBP3, LTBP4, LTN1, LTO1, LTV1, LUC7L, LUC7L2, LUC7L3,
LURAP1, LUZP1, LUZP6, LY6E, LY6G6C, LY6G6F, LYAR, LYL1, LYN, LYPLA2, LYPLAL1, LYRM1, LYRM2, LYRM4, LYSET, LYSMD1, LYSMD3, LYZ, LZIC, LZTR1, LZTS2, LZTS3, M6PR, MAB21L3, MACC1,
MACO1, MACROD1, MACROD2, MAD1L1, MAD2L1, MAD2L1BP, MAD2L2, MADCAM1, MADD, MAEA, MAEL, MAF1, MAFA, MAFG, MAFK, MAGEF1, MAGI1, MAGI3, MAGIX, MAGOH, MAGOHB, MAIP1, MAJIN, MAK16, MALSU1,
MAMDC4, MAML3, MAMSTR, MAN1A2, MAN1B1, MAN2A1, MAN2A2, MAN2B2, MAN2C1, MANBA, MANBAL, MANEAL, MANF, MANSC1, MAP1B, MAP1LC3B, MAP1LC3B2, MAP1S, MAP2K1, MAP2K2, MAP2K3, MAP2K5, MAP2K7, MAP3K10, MAP3K12,
MAP3K2, MAP3K3, MAP3K4, MAP3K5, MAP3K6, MAP3K7, MAP3K8, MAP3K9, MAP4, MAP4K1, MAP4K3, MAP4K4, MAP7, MAP7D1, MAPDA, MAPK1, MAPK10, MAPK12, MAPK13, MAPK14, MAPK1IP1L, MAPK3, MAPK8, MAPK8IP2, MAPK8IP3,
MAPK9, MAPKAPK3, MAPKAPK5, MAPKBP1, MAPT, MARCHF2, MARCHF3, MARCHF4, MARCHF5, MARCHF6, MARCHF7, MARCHF8, MARK2, MARK4, MARS2, MARVELD1, MARVELD2, MAS1L, MAST1, MAST4, MASTL, MAT2A, MAT2B, MATCAP1, MATCAP2,
MATN1, MATN3, MATR3, MAU2, MAVS, MAX, MAZ, MBD1, MBD3L1, MBD4, MBD5, MBD6, MBIP, MBLAC1, MBLAC2, MBNL1, MBOAT1, MBOAT2, MBOAT7, MBTD1, MBTPS1, MBTPS2, MC1R, MCAM, MCAT,
MCCC1, MCCC2, MCEE, MCF2L2, MCFD2, MCIDAS, MCL1, MCM2, MCM3, MCM3AP, MCM4, MCM6, MCM8, MCMBP, MCOLN1, MCOLN3, MCPH1, MCRIP1, MCRIP2, MCRS1, MCU, MCUR1, MDC1, MDFIC, MDH1,
MDH1B, MDH2, MDK, MDM2, MDM4, MDN1, ME1, MEA1, MEAF6, MECP2, MECR, MED11, MED13L, MED15, MED16, MED18, MED19, MED20, MED21, MED22, MED23, MED24, MED25, MED28, MED29,
MED30, MED4, MED8, MEF2B, MEF2D, MEGF11, MEGF6, MEGF8, MEGF9, MEI1, MEIS1, MELK, MELTF, MEMO1, MEPCE, MERTK, MESD, MESP2, MET, METAP1, METAP1D, METAP2, METRN, METTL13, METTL14,
METTL15, METTL16, METTL18, METTL21A, METTL23, METTL25, METTL25B, METTL26, METTL2B, METTL3, METTL4, METTL5, METTL8, MEX3A, MEX3B, MFAP1, MFAP3, MFF, MFHAS1, MFN1, MFN2, MFSD11, MFSD12, MFSD2B, MFSD6,
MFSD8, MGAT1, MGAT2, MGAT3, MGAT5, MGAT5B, MGME1, MGMT, MGRN1, MGST1, MGST2, MGST3, MIB1, MIB2, MICAL3, MICALL1, MICALL2, MICB, MICOS10, MICOS10-NBL1, MICOS13, MICU1, MICU2, MID1IP1, MIDN,
MIEF1, MIEF2, MIEN1, MIER1, MIER2, MIF, MIF4GD, MIGA2, MIIP, MIMS1, MINDY1, MINDY2, MINDY3, MINDY4, MINPP1, MIOS, MIP, MIPEP, MIPOL1, MIR1915HG, MIS18BP1, MISO1, MISP, MITD1, MIX23,
MKKS, MKLN1, MKNK1, MKNK2, MKRN1, MKRN2, MKRN3, MKS1, MLEC, MLF1, MLF2, MLH1, MLH3, MLKL, MLLT11, MLLT6, MLX, MLXIP, MMAB, MMACHC, MMADHC, MMP11, MMP25, MMS19, MMS22L,
MMUT, MNAT1, MND1, MNS1, MNT, MNX1, MOB1A, MOB1B, MOB3A, MOB3C, MOB4, MOCOS, MOCS2, MOCS3, MOGAT2, MOK, MON1A, MON1B, MON2, MORC2, MORC3, MORF4L1, MORN1, MORN2, MORN4,
MORN5, MOSPD3, MPC1, MPC2, MPDU1, MPG, MPHOSPH10, MPHOSPH6, MPHOSPH8, MPI, MPIG6B, MPLKIP, MPND, MPP3, MPRIP, MPST, MPV17, MPV17L2, MPZL3, MR1, MRAP2, MRC1, MRC2, MRFAP1, MRFAP1L1,
MRGBP, MRM1, MRM2, MRM3, MROH1, MROH6, MROH8, MRPL1, MRPL10, MRPL11, MRPL12, MRPL13, MRPL14, MRPL15, MRPL16, MRPL17, MRPL18, MRPL19, MRPL20, MRPL21, MRPL22, MRPL24, MRPL27, MRPL3, MRPL30,
MRPL32, MRPL33, MRPL34, MRPL36, MRPL37, MRPL38, MRPL39, MRPL4, MRPL40, MRPL42, MRPL43, MRPL44, MRPL47, MRPL48, MRPL49, MRPL51, MRPL52, MRPL54, MRPL55, MRPL57, MRPL58, MRPL9, MRPS10, MRPS12, MRPS14,
MRPS15, MRPS16, MRPS17, MRPS18A, MRPS18B, MRPS18C, MRPS2, MRPS21, MRPS23, MRPS25, MRPS26, MRPS27, MRPS28, MRPS30, MRPS31, MRPS33, MRPS34, MRPS35, MRPS6, MRPS7, MRRF, MRTFA, MRTFB, MRTO4, MS4A3,
MS4A6A, MSANTD1, MSANTD3, MSH2, MSH5, MSH6, MSI2, MSL2, MSL3, MSLNL, MSMB, MSMO1, MSMP, MSRB1, MST1R, MSX1, MSX2, MT1A, MT1X, MT2A, MTA1, MTA2, MTBP, MTCH1, MTCH2,
MTCL1, MTCL2, MTCP1, MTDH, MTERF1, MTERF3, MTERF4, MTF1, MTF2, MTFP1, MTFR1, MTFR1L, MTFR2, MTG1, MTG2, MTHFD1L, MTHFD2, MTHFD2L, MTHFR, MTHFS, MTHFSD, MTIF2, MTIF3, MTM1, MTMR10,
MTMR2, MTMR4, MTMR9, MTNAP1, MTO1, MTOR, MTPAP, MTPN, MTR, MTREX, MTRFR, MTSS2, MTTP, MTURN, MTX2, MUC1, MUC21, MUC22, MUC4, MUL1, MUS81, MUTYH, MVB12A, MVD, MVK,
MXD1, MXD3, MXD4, MXI1, MYBBP1A, MYBPC2, MYBPHL, MYCBP, MYCBP2, MYCL, MYD88, MYEOV, MYG1, MYH10, MYH11, MYH7, MYH7B, MYH9, MYL11, MYL12A, MYL12B, MYL5, MYL6, MYL9, MYLIP,
MYLK4, MYNN, MYO18A, MYO18B, MYO19, MYO1C, MYO1D, MYO1E, MYO1G, MYO5A, MYO5B, MYO6, MYO7A, MYO9B, MYOM1, MYOM3, MYORG, MYOZ3, MYPOP, MYRF, MYT1, MZF1, MZT1, MZT2A, MZT2B,
N4BP2, N4BP2L2, N4BP3, NAA15, NAA16, NAA20, NAA25, NAA30, NAA35, NAA38, NAA40, NAA50, NAA80, NAALADL1, NAB2, NABP1, NABP2, NACC1, NADK, NADK2, NAE1, NAF1, NAGA, NAGLU, NAIF1,
NAMPT, NANOS3, NANP, NANS, NAP1L4, NAPA, NAPB, NAPEPLD, NAPRT, NARF, NARS2, NASP, NAT10, NAT9, NATD1, NAXD, NAXE, NBAS, NBEAL1, NBEAL2, NBL1, NBN, NBPF1, NBPF11, NBR1,
NCAM2, NCAPD2, NCAPD3, NCAPG, NCAPG2, NCAPH, NCBP1, NCBP2AS2, NCBP3, NCCRP1, NCDN, NCEH1, NCK1, NCK2, NCKAP1, NCKAP5L, NCLN, NCOA2, NCOA3, NCOA4, NCOA5, NCOA7, NCOR2, NCR1, NCR2,
NCR3LG1, NCSTN, NDC1, NDC80, NDE1, NDEL1, NDFIP1, NDFIP2, NDOR1, NDRG2, NDST1, NDST2, NDUFA1, NDUFA10, NDUFA11, NDUFA12, NDUFA13, NDUFA2, NDUFA3, NDUFA6, NDUFAB1, NDUFAF1, NDUFAF2, NDUFAF3, NDUFAF5,
NDUFAF6, NDUFAF7, NDUFAF8, NDUFB1, NDUFB10, NDUFB3, NDUFB4, NDUFB5, NDUFB6, NDUFB7, NDUFB9, NDUFC1, NDUFC2, NDUFC2-KCTD14, NDUFS2, NDUFS3, NDUFS4, NDUFS5, NDUFS6, NDUFS7, NDUFV1, NDUFV3, NECAP2, NECTIN1, NEDD4,
NEDD4L, NEDD8, NEDD8-MDP1, NEFH, NEIL1, NEK1, NEK11, NEK2, NEK5, NEK8, NEK9, NELFA, NELFB, NELFE, NEMP1, NEMP2, NENF, NES, NET1, NETO2, NEU1, NEU4, NEURL2, NEURL3, NEURL4,
NEUROG2, NEXN, NF2, NFATC2IP, NFATC3, NFE2, NFE2L1, NFE2L2, NFE2L3, NFIC, NFIL3, NFIX, NFKB1, NFKB2, NFKBIA, NFKBIB, NFKBIL1, NFKBIZ, NFS1, NFU1, NFX1, NFXL1, NFYA, NFYB, NFYC,
NGDN, NGLY1, NGRN, NHLRC2, NHLRC3, NHLRC4, NHP2, NHSL1, NHSL3, NIBAN1, NIBAN2, NIF3L1, NIFK, NIN, NIP7, NIPA2, NIPAL3, NIPBL, NIPSNAP1, NIPSNAP2, NISCH, NKAIN1, NKAIN4, NKAP, NKAPD1,
NKIRAS1, NKRF, NKTR, NKX3-2, NLE1, NLN, NLRC3, NLRC5, NLRP6, NLRX1, NME1, NME2, NME4, NME7, NMNAT1, NMT1, NMT2, NMU, NMUR1, NNT, NOA1, NOAZFP, NOC2L, NOC3L, NOC4L,
NOCT, NOD1, NOL10, NOL11, NOL3, NOL4L, NOL6, NOL7, NOL8, NOL9, NOLC1, NOM1, NONO, NOP10, NOP14, NOP16, NOP2, NOP53, NOP56, NOP58, NOS1AP, NOS3, NOSIP, NOTCH1, NOXA1,
NOXO1, NPAS4, NPAT, NPC1L1, NPDC1, NPHP4, NPL, NPM1, NPM3, NPNT, NPR2, NPRL2, NPTX2, NPW, NQO1, NQO2, NR0B2, NR1D1, NR1D2, NR1H2, NR1H3, NR2C1, NR2C2, NR2F2, NR2F6,
NR3C1, NR3C2, NR4A1, NR4A2, NR4A3, NR6A1, NRARP, NRAS, NRBF2, NRDC, NRF1, NRG2, NRGN, NRIP3, NRN1, NRROS, NRTN, NRXN2, NSA2, NSD1, NSD2, NSD3, NSFL1C, NSL1, NSMAF,
NSMCE1, NSMCE2, NSMCE3, NSMF, NSRP1, NSUN3, NSUN4, NT5C, NT5C1A, NT5C2, NT5DC1, NT5DC3, NTHL1, NTMT1, NTN3, NTN5, NTPCR, NTRK1, NUAK2, NUB1, NUBP1, NUCB2, NUCKS1, NUCLEOLIN, NUDC,
NUDCD1, NUDCD2, NUDCD3, NUDT1, NUDT15, NUDT16L1, NUDT17, NUDT18, NUDT19, NUDT2, NUDT21, NUDT22, NUDT3, NUDT5, NUDT6, NUDT7, NUDT8, NUDT9, NUF2, NUFIP1, NUMA1, NUMBL, NUP107, NUP133, NUP153,
NUP155, NUP160, NUP188, NUP205, NUP210, NUP214, NUP35, NUP37, NUP42, NUP43, NUP54, NUP58, NUP62, NUP62CL, NUP85, NUP88, NUP98, NUPR1, NUS1, NUSAP1, NUTF2, NUTM1, NVL, NWD1, NXF1,
NXPE3, NXPH1, NXPH3, NYAP1, OARD1, OAS3, OAT, OAZ1, OAZ3, OBSL1, OCIAD1, OCIAD2, OCLN, ODAD1, ODAD3, ODAD4, ODC1, ODR4, OGA, OGDH, OGDHL, OGFOD1, OGFR, OGG1, OGT,
OIP5, OLA1, OLFML2B, OLIG2, OMP, ONECUT2, ONECUT3, OOSP4A, OPA1, OPHN1, OPLAH, OPN1SW, OPRL1, OPRM1, OR2AT4, OR2V1, OR51B5, ORAI1, ORAI2, ORC1, ORC2, ORC5, ORC6, ORMDL1, ORMDL2,
ORMDL3, OSBP, OSBPL10, OSBPL3, OSBPL6, OSBPL8, OSCAR, OSER1, OSGEP, OSGEPL1, OSGIN2, OSR2, OST4, OTOP2, OTUB1, OTUD1, OTUD3, OTUD4, OTUD5, OTUD6B, OTUD7A, OTUD7B, OTULIN, OVCA2, OXA1L,
OXCT1, OXLD1, OXNAD1, OXSM, OXSR1, OXTR, P2RX1, P2RX3, P2RX4, P2RX6, P2RY1, P3H1, P3H3, P4HA1, P4HB, P4HTM, PA2G4, PAAF1, PAAT, PABIR1, PABPC1, PABPN1, PACC1, PACS1, PACSIN1,
PACSIN2, PADI4, PAF1, PAFAH1B1, PAFAH1B2, PAFAH1B3, PAFAH2, PAGR1, PAICS, PAIP2, PAK1IP1, PALB2, PALD1, PALM, PALM3, PALS1, PAN3, PANK1, PANK2, PANK3, PANX1, PAPOLA, PAPSS1, PAQR4, PAQR7,
PAQR8, PARD6A, PARD6B, PARK7, PARL, PARN, PARP1, PARP10, PARP12, PARP14, PARP16, PARP2, PARP4, PARP6, PARP9, PARPBP, PASK, PATL1, PATL2, PATZ1, PAXBP1, PAXIP1, PAXX, PBK, PBRM1,
PBX2, PBX3, PC, PCBD2, PCBP1, PCBP2, PCBP4, PCCA, PCCB, PCDH1, PCDHGA2, PCED1B, PCF11, PCGF1, PCGF2, PCID2, PCIF1, PCK1, PCK2, PCLAF, PCM1, PCMT1, PCMTD1, PCMTD2, PCNA,
PCNP, PCNT, PCNX1, PCSK4, PCSK7, PCSK9, PCYOX1, PCYOX1L, PCYT1A, PCYT2, PDAP1, PDCD1, PDCD10, PDCD11, PDCD2, PDCD4, PDCD5, PDCD6, PDCD6IP, PDCD7, PDE11A, PDE12, PDE3B, PDE4A, PDE4C,
PDE6G, PDE7A, PDE8A, PDF, PDGFA, PDGFB, PDGFRA, PDGFRB, PDHB, PDHX, PDIA4, PDIA5, PDIK1L, PDK1, PDK3, PDLIM1, PDLIM2, PDLIM4, PDLIM5, PDLIM7, PDPK1, PDRG1, PDS5A, PDSS1, PDSS2,
PDXDC1, PDXK, PDXP, PDZD11, PDZD2, PDZD8, PDZD9, PEAK1, PEBP4, PECR, PEDS1, PEDS1-UBE2V1, PEF1, PELI1, PEMT, PEPD, PER1, PER3, PERCC1, PERM1, PET100, PET117, PEX1, PEX10, PEX11A,
PEX11B, PEX12, PEX13, PEX14, PEX2, PEX26, PEX3, PEX39, PEX5, PEX6, PEX7, PFDN1, PFDN2, PFDN4, PFDN5, PFDN6, PFKFB1, PFKFB2, PFKFB3, PFKL, PFKM, PFN1, PFN4, PGAM5, PGAP2,
PGBD2, PGBD3, PGBD4, PGD, PGF, PGGHG, PGLS, PGM2L1, PGM3, PGP, PGPEP1, PGRMC2, PGS1, PHACTR2, PHACTR4, PHAF1, PHB2, PHC2, PHC3, PHETA1, PHF1, PHF12, PHF14, PHF19, PHF2,
PHF20, PHF20L1, PHF3, PHF6, PHF8, PHGDH, PHIP, PHKA2, PHKB, PHKG2, PHLDA1, PHLDA2, PHLDB1, PHLDB3, PHLPP1, PHOSPHO1, PHOSPHO2, PHPT1, PHRF1, PHTF1, PHTF2, PHYH, PHYKPL, PI16, PI4K2A,
PI4K2B, PI4KA, PI4KB, PIAS1, PIAS3, PIAS4, PICALM, PIDD1, PIERCE2, PIEZO1, PIF1, PIGB, PIGBOS1, PIGC, PIGG, PIGK, PIGL, PIGO, PIGP, PIGQ, PIGV, PIGW, PIGX, PIGY, PIGZ,
PIH1D1, PIH1D2, PIK3AP1, PIK3C2A, PIK3C2B, PIK3CA, PIK3CB, PIK3IP1, PIK3R2, PIK3R3, PIKFYVE, PIM1, PIM2, PIM3, PIMREG, PINK1, PINX1, PIP4K2A, PIP4K2B, PIP4K2C, PIP4P1, PIP5K1A, PIP5K1B, PIP5K1C, PIPOX,
PIR, PISD, PITHD1, PITPNA, PITPNM1, PITPNM2, PITRM1, PITX1, PITX2, PIWIL4, PJA2, PJVK, PKDCC, PKIA, PKIB, PKIG, PKLR, PKM, PKMYT1, PKN1, PKN3, PKNOX1, PKP2, PKP3, PLA1A,
PLA2G15, PLA2G4B, PLA2G4F, PLA2G6, PLAAT2, PLAAT4, PLAC8, PLAG1, PLAGL1, PLAGL2, PLAT, PLAU, PLAUR, PLB1, PLBD1, PLCB3, PLCD1, PLCD3, PLCG1, PLCH1, PLD1, PLD2, PLD3, PLD6, PLEC,
PLEKHA3, PLEKHA4, PLEKHA6, PLEKHB2, PLEKHF1, PLEKHF2, PLEKHG2, PLEKHG5, PLEKHJ1, PLEKHM3, PLEKHN1, PLEKHO1, PLEKHO2, PLGRKT, PLIN3, PLK3, PLK4, PLK5, PLLP, PLOD1, PLPBP, PLPP1, PLPP5, PLPPR3, PLRG1,
PLS1, PLSCR2, PLSCR3, PLVAP, PLXDC1, PLXNA1, PLXNB1, PLXNB3, PMF1, PMP22, PMPCA, PMPCB, PMS2, PMVK, PNISR, PNMA8A, PNMT, PNN, PNO1, PNPLA2, PNPLA4, PNPLA7, PNPLA8, PNPO, PNPT1,
PNRC2, POC1A, POC1B, POC5, PODNL1, POFUT1, POFUT2, POFUT3, POFUT4, POGK, POGLUT1, POGLUT2, POGLUT3, POGZ, POLA1, POLA2, POLD1, POLD3, POLD4, POLDIP2, POLDIP3, POLE, POLE2, POLE3, POLE4,
POLG, POLG2, POLH, POLI, POLK, POLN, POLQ, POLR1A, POLR1B, POLR1C, POLR1D, POLR1F, POLR1G, POLR2A, POLR2B, POLR2D, POLR2E, POLR2F, POLR2H, POLR2I, POLR2K, POLR2L, POLR2M, POLR3A, POLR3B,
POLR3C, POLR3D, POLR3E, POLR3G, POLR3GL, POLR3K, POLRMT, POM121, POMT1, POMT2, PON2, POP4, POP5, POP7, POR, PORCN, POT1, POU2AF1, POU2F1, POU3F1, POU4F1, POU6F1, PP2D1, PPA1, PPA2,
PPAN, PPARGC1B, PPAT, PPCDC, PPCS, PPDPF, PPEF1, PPFIA3, PPFIA4, PPFIBP1, PPFIBP2, PPIA, PPIB, PPID, PPIE, PPIG, PPIH, PPIL1, PPIL2, PPIL3, PPIL4, PPIL6, PPIP5K2, PPM1A, PPM1B,
PPM1D, PPM1E, PPM1F, PPM1G, PPM1H, PPM1J, PPM1M, PPME1, PPOX, PPP1CB, PPP1CC, PPP1R10, PPP1R11, PPP1R12A, PPP1R12B, PPP1R12C, PPP1R13L, PPP1R14B, PPP1R14D, PPP1R15A, PPP1R16A, PPP1R16B, PPP1R18, PPP1R2, PPP1R21,
PPP1R27, PPP1R37, PPP1R3B, PPP1R3C, PPP1R3D, PPP1R3E, PPP1R3F, PPP1R3G, PPP1R7, PPP1R8, PPP1R9B, PPP2CA, PPP2CB, PPP2R1A, PPP2R1B, PPP2R2D, PPP2R3B, PPP2R3C, PPP2R5A, PPP2R5B, PPP2R5C, PPP2R5E, PPP3CA, PPP3CB, PPP3CC,
PPP3R1, PPP4C, PPP4R1, PPP4R2, PPP4R3A, PPP4R3B, PPP4R4, PPP5C, PPP5D1P, PPP6R1, PPP6R2, PPP6R3, PPRC1, PPT1, PPT2, PPTC7, PPWD1, PQBP1, PRADC1, PRAG1, PRAME, PRC1, PRCC, PRDM1, PRDM10,
PRDM15, PRDM4, PRDM8, PRDX2, PRDX6, PREB, PRELID1, PRELID2, PRELID3B, PREP, PREPL, PREX1, PRF1, PRICKLE1, PRICKLE3, PRIM1, PRIM2, PRIMPOL, PRKAA1, PRKAB1, PRKAB2, PRKACA, PRKAR1A, PRKAR2A, PRKAR2B,
PRKCA, PRKCE, PRKCG, PRKCI, PRKCSH, PRKD2, PRKD3, PRKDC, PRKRA, PRKRIP1, PRMT3, PRMT5, PRMT6, PRMT7, PRMT9, PRNP, PROCA1, PRORP, PROS1, PROSER1, PROSER2, PRP4K, PRPF19, PRPF3, PRPF31,
PRPF38A, PRPF38B, PRPF4, PRPF40A, PRPF40B, PRPF6, PRPSAP1, PRR11, PRR12, PRR13, PRR14, PRR14L, PRR29, PRR3, PRR36, PRR5-ARHGAP8, PRR7, PRRC1, PRRC2A, PRRC2B, PRRC2C, PRRG2, PRRT1, PRRT2, PRRT3,
PRSS16, PRSS2, PRSS35, PRSS8, PRTFDC1, PRTG, PRUNE1, PRXL2B, PRXL2C, PSAP, PSAT1, PSD, PSD3, PSEN2, PSIP1, PSMA1, PSMA3, PSMA4, PSMA5, PSMA7, PSMB1, PSMB10, PSMB2, PSMB3, PSMB4,
PSMB5, PSMB6, PSMB7, PSMC2, PSMC3IP, PSMC4, PSMC5, PSMD12, PSMD13, PSMD14, PSMD3, PSMD5, PSMD6, PSMD7, PSMD8, PSMD9, PSME3, PSMF1, PSMG1, PSMG2, PSORS1C2, PSPN, PSRC1, PSTK, PSTPIP2,
PTAR1, PTBP1, PTCD1, PTCD2, PTCD3, PTCH1, PTDSS1, PTEN, PTGER1, PTGER3, PTGES, PTGES2, PTGES3, PTGES3L, PTGFRN, PTGIR, PTH2, PTHLH, PTK2, PTK2B, PTK6, PTK7, PTMA, PTMS, PTOV1,
PTP4A1, PTP4A2, PTP4A3, PTPA, PTPMT1, PTPN1, PTPN13, PTPN18, PTPN22, PTPN23, PTPN4, PTPN6, PTPN7, PTPN9, PTPRA, PTPRF, PTPRH, PTPRJ, PTPRK, PTPRS, PTRH2, PTRHD1, PTS, PTTG1IP, PUDP,
PUF60, PUM1, PUM2, PURA, PURB, PURG, PUS1, PUS7L, PUSL1, PVALEF, PWP1, PWWP2A, PWWP3A, PXK, PXMP2, PXMP4, PXN, PXT1, PYCR2, PYGB, PYGL, PYGM, PYGO2, PYURF, PYY,
QKI, QNG1, QPCTL, QPRT, QRICH1, QRSL1, QSER1, QSOX1, QTGAL, QTMAN, QTRT1, R3HCC1L, R3HDM1, RAB10, RAB11B, RAB11FIP1, RAB11FIP2, RAB11FIP3, RAB11FIP5, RAB13, RAB14, RAB18, RAB1A, RAB1B, RAB20,
RAB21, RAB24, RAB25, RAB26, RAB27A, RAB2B, RAB30, RAB31, RAB32, RAB33B, RAB34, RAB3A, RAB3B, RAB3D, RAB3GAP1, RAB3GAP2, RAB3IL1, RAB40C, RAB42, RAB43, RAB4A, RAB5A, RAB5B, RAB5IF, RAB6A,
RAB7A, RAB8B, RAB9A, RABAC1, RABEPK, RABGAP1L, RABGEF1, RABGGTA, RABGGTB, RABIF, RABL3, RABL6, RAC2, RAC3, RACGAP1, RACK1, RAD1, RAD17, RAD18, RAD23A, RAD51, RAD51AP1, RAD51B, RAD51C, RAD52,
RAD54L2, RAD9A, RAD9B, RAET1G, RAF1, RAG1, RAI14, RALA, RALBP1, RALGAPA2, RALGAPB, RALGDS, RALGPS2, RALY, RAMAC, RAN, RANBP1, RANBP10, RANBP2, RANBP3, RANBP6, RANBP9, RANGAP1, RAP1B, RAP1GAP,
RAP1GDS1, RAP2B, RAPGEF2, RAPGEF3, RAPGEF6, RAPGEFL1, RAPH1, RARS1, RARS2, RASA2, RASAL2, RASD1, RASGEF1C, RASGRF2, RASGRP1, RASGRP2, RASGRP4, RASIP1, RASL11A, RASL11B, RASSF1, RASSF4, RASSF7, RAVER1, RB1

Transcription factor: ID3 (inhibitor of DNA binding 3)
